# Cell Surface Receptor Protein Serine/Threonine Kinase Signaling Pathway (GO:0007178)

Organism: Homo sapiens
Source: Enrichr library GO Biological Process 2026
Set type: genes annotated to a Gene Ontology biological process
Resource: http://www.geneontology.org/

Genes (40):
ACVR1B, ACVR2A, ACVR2B, AKAP11, AKAP3, AKAP4, AMH, AMHR2, BMP15, BMP3, BMPR1A, BMPR2, CITED1, ECSIT, FOS, GDF10, GDF15, GDF9, HIPK2, INHA, INHBA, INHBB, INHBC, INHBE, JUN,
MAGI2, PIAS2, RBPMS, RUNX2, SMAD1, SMAD2, SMAD3, SMAD4, SMAD5, SMAD6, SMAD7, SMAD9, WWTR1, ZMIZ1, ZMIZ2
